Disease: Barrett's adenocarcinoma
Species: Saccharomyces cerevisiae S288C
Database: Alliance of Genome Resources disease annotations
Identifier: DOID:7941
Synonyms: adenocarcinoma arising in Barrett's mucosa; Barrett adenocarcinoma
Parent terms: is a esophagus adenocarcinoma
Evidence codes: IEA electronic annotation

Associated genes (1):
- ERG5 (C-22 sterol desaturase): marker via orthology, IEA based on CYP26A1 (Hsa)
